dbl
Homo sapiens, Harmonizome dataset GeneRIF Biological Term Annotations

Set type: biological term
Association: gene-biological term associations from literature-supported statements describing functions of genes
Measurement: association by literature curation

Genes (20):
- RHOA (ras homolog family member A)
- PREX2 (phosphatidylinositol-3,4,5-trisphosphate dependent Rac exchange factor 2)
- TSC1 (TSC complex subunit 1)
- PIK3CB (phosphatidylinositol-4,5-bisphosphate 3-kinase catalytic subunit beta)
- EZR (ezrin)
- GYPA (glycophorin A (MNS blood group))
- RAC1 (Rac family small GTPase 1)
- HACE1 (HECT domain and ankyrin repeat containing E3 ubiquitin protein ligase 1)
- TP63 (tumor protein p63)
- MCF2 (MCF.2 cell line derived transforming sequence)
- ARHGEF25 (Rho guanine nucleotide exchange factor 25)
- ACKR1 (atypical chemokine receptor 1 (Duffy blood group))
- GNAQ (G protein subunit alpha q)
- TRIO (trio Rho guanine nucleotide exchange factor)
- GNA13 (G protein subunit alpha 13)
- ARHGEF1 (Rho guanine nucleotide exchange factor 1)
- PLXNB2 (plexin B2)
- CDC42 (cell division cycle 42)
- PLEKHG2 (pleckstrin homology and RhoGEF domain containing G2)
- VAV1 (vav guanine nucleotide exchange factor 1)
